Organism: Macaca mulatta
Source: Gene Ontology annotations
Aspect: biological process
Evidence codes: IEA electronic annotation; ISS sequence or structural similarity

Genes annotated directly (2):
- HPN (hepsin): involved in, ISS
- ADRA1A (adrenoceptor alpha 1A): involved in, IEA

GO term: pilomotor reflex
The reflex process in which the arrectores pilorum (hair follicle) muscles contract and cause the hair to stand erect.
Identifier: GO:0097195
Synonyms: goosebump reflex; horripilation; piloerection
Parent terms: is a reflex
